GO term: mitochondrial matrix
Species: Xenopus tropicalis
Database: Gene Ontology annotations
Description: The gel-like material, with considerable fine structure, that lies in the matrix space, or lumen, of a mitochondrion. It contains the enzymes of the tricarboxylic acid cycle and, in some organisms, the enzymes concerned with fatty acid oxidation.
Identifier: GO:0005759
Synonyms: mitochondrial lumen
Parent terms: is a intracellular organelle lumen; part of mitochondrion
Child terms with annotated genes: PAM complex, Tim23 associated import motor (6); gamma DNA polymerase complex (2); mitochondrial ribosome (62); mitochondrial fatty acid beta-oxidation multienzyme complex (2); mitochondrial processing peptidase complex (3); mitochondrial nucleoid (13)
Aspect: cellular component
Evidence codes: IBA biological aspect of ancestor; IEA electronic annotation; ISS sequence or structural similarity

Genes annotated directly (12):
- cs (citrate synthase): located in, ISS; IEA | is active in, IBA
- pitrm1 (pitrilysin metallopeptidase 1): located in, ISS; IEA | is active in, IBA
- mtg1 (mitochondrial ribosome-associated GTPase 1): located in, ISS
- tbrg4 (transforming growth factor beta regulator 4): located in, ISS; IEA | is active in, IBA
- abhd11 (abhydrolase domain containing 11): located in, ISS; IEA
- ccnb1 (cyclin B1): colocalizes with, IBA
- nsun4 (NOP2/Sun RNA methyltransferase 4): located in, ISS
- uqcc2 (ubiquinol-cytochrome c reductase complex assembly factor 2): located in, ISS | is active in, IBA
- bloc1s1 (biogenesis of lysosomal organelles complex 1 subunit 1): located in, ISS; IEA
- foxo3 (forkhead box O3): colocalizes with, IBA
- lactb2 (lactamase beta 2): located in, ISS; IEA
- ccnb1.2 (cyclin B1 gene 2): colocalizes with, IBA

Genes annotated directly: located in, IEA (96):
- dlat (dihydrolipoamide S-acetyltransferase)
- dbt (dihydrolipoamide branched chain transacylase E2)
- prodh (proline dehydrogenase (oxidase) 1)
- acadm (acyl-CoA dehydrogenase medium chain)
- echs1 (enoyl-CoA hydratase, short chain, 1, mitochondrial)
- nipsnap1 (nipsnap homolog 1)
- sdhaf3 (succinate dehydrogenase complex assembly factor 3)
- dlst (dihydrolipoamide S-succinyltransferase (E2 component of 2-oxo-glutarate complex))
- pars2 (prolyl-tRNA synthetase 2, mitochondria)
- fpgs (folylpolyglutamate synthase)
- sdhaf2 (succinate dehydrogenase complex assembly factor 2)
- gtpbp10 (GTP-binding protein 10 (putative))
- mthfd2 (methylenetetrahydrofolate dehydrogenase (NADP+ dependent) 2, methenyltetrahydrofolate cyclohydrolase)
- rtn4ip1 (reticulon 4 interacting protein 1)
- alas2 (5'-aminolevulinate synthase 2)
- nme6 (NME/NM23 nucleoside diphosphate kinase 6)
- hadh (hydroxyacyl-CoA dehydrogenase)
- poldip2 (polymerase (DNA-directed), delta interacting protein 2)
- spata18a (spermatogenesis associated 18a)
- pmpcb (peptidase (mitochondrial processing) beta)
- ndufa9 (NADH:ubiquinone oxidoreductase subunit A9)
- mmut (methylmalonyl-CoA mutase)
- pmpca (peptidase (mitochondrial processing) alpha)
- me2 (malic enzyme 2, NAD(+)-dependent, mitochondrial)
- iars2 (isoleucyl-tRNA synthetase 2, mitochondrial)
- dnaja3 (DnaJ heat shock protein family (Hsp40) member A3)
- pdk4 (pyruvate dehydrogenase kinase 4)
- ppm1k (protein phosphatase, Mg2+/Mn2+ dependent 1K)
- sardh (sarcosine dehydrogenase)
- lars2 (leucyl-tRNA synthetase 2)
- adprs (ADP-ribosylserine hydrolase)
- pdk1 (pyruvate dehydrogenase kinase 1)
- bckdhb (branched chain keto acid dehydrogenase E1, beta polypeptide)
- trap1 (TNF receptor-associated protein 1)
- top3a (DNA topoisomerase III alpha)
- bdh1a (3-hydroxybutyrate dehydrogenase, type 1 A)
- mars2 (methionyl-tRNA synthetase 2, mitochondrial)
- hagh (hydroxyacylglutathione hydrolase)
- gcdh (glutaryl-CoA dehydrogenase)
- pyroxd2 (pyridine nucleotide-disulphide oxidoreductase domain 2)
- pcca (propionyl-CoA carboxylase subunit alpha)
- hsd17b8 (hydroxysteroid (17-beta) dehydrogenase 8)
- guf1 (GTP binding elongation factor GUF1)
- aldh18a1 (aldehyde dehydrogenase 18 family member A1)
- eci1 (enoyl-CoA delta isomerase 1)
- etfa (electron transfer flavoprotein subunit alpha)
- spata18b (spermatogenesis associated 18b)
- gfm1 (G elongation factor, mitochondrial 1)
- nubpl (nucleotide binding protein-like)
- gfm2 (G elongation factor, mitochondrial 2)
- pdk3 (pyruvate dehydrogenase kinase 3)
- dglucy (D-glutamate cyclase)
- fdx1l.2 (ferredoxin 1 like gene 2)
- ears2 (glutamyl-tRNA synthetase 2, mitochondrial)
- fdx1 (ferredoxin 1)
- mcat (malonyl-CoA-acyl carrier protein transacylase)
- grpel1 (GrpE-like 1, mitochondrial)
- hmgcl (3-hydroxy-3-methylglutaryl-CoA lyase)
- pdha1 (pyruvate dehydrogenase E1 alpha 1 subunit)
- mrps16 (mitochondrial ribosomal protein S16)
- mipep (mitochondrial intermediate peptidase)
- mrm2 (mitochondrial rRNA methyltransferase 2)
- pnpt1 (polyribonucleotide nucleotidyltransferase 1)
- casq1 (calsequestrin 1)
- alas1 (5'-aminolevulinate synthase 1)
- acot11 (acyl-CoA thioesterase 11)
- ndufa10 (NADH:ubiquinone oxidoreductase subunit A10)
- acadsb (acyl-CoA dehydrogenase short/branched chain)
- fars2 (phenylalanyl-tRNA synthetase 2, mitochondrial)
- nme4 (NME/NM23 nucleoside diphosphate kinase 4)
- fdxacb1 (ferredoxin-fold anticodon binding domain containing 1)
- nipsnap2 (nipsnap homolog 2)
- acss1 (acyl-CoA synthetase short chain family member 1)
- fdx2 (ferredoxin 1-like)
- otc (ornithine transcarbamylase)
- bckdha (branched chain keto acid dehydrogenase E1, alpha polypeptide)
- etfb (electron transfer flavoprotein subunit beta)
- sod2 (superoxide dismutase 2)
- mthfd1l (methylenetetrahydrofolate dehydrogenase (NADP+ dependent) 1 like)
- hspa9 (heat shock protein family A (Hsp70) member 9)
- nags (N-acetylglutamate synthase)
- aadat (aminoadipate aminotransferase)
- mettl17 (methyltransferase like 17)
- ngb (neuroglobin)
- rpusd4 (RNA pseudouridylate synthase domain containing 4)
- pdhx (pyruvate dehydrogenase complex component X)
- abat (4-aminobutyrate aminotransferase)
- sdhaf1 (succinate dehydrogenase complex assembly factor 1)
- mccc1 (methylcrotonoyl-CoA carboxylase 1)
- aldh4a1 (aldehyde dehydrogenase 4 family member A1)
- acadl (acyl-CoA dehydrogenase long chain)
- ogdhl (oxoglutarate dehydrogenase like)
- mthfd2l (methylenetetrahydrofolate dehydrogenase (NADP+ dependent) 2 like)
- coasy (Coenzyme A synthase)
- bckdk (branched chain ketoacid dehydrogenase kinase)
- yars2 (tyrosyl-tRNA synthetase 2)

Genes annotated directly: located in, IEA | is active in, IBA (14):
- ak3 (adenylate kinase 3)
- ak4 (adenylate kinase 4)
- sirt4 (sirtuin 4)
- wars2 (tryptophanyl tRNA synthetase 2, mitochondrial)
- mettl15 (methyltransferase 15, mitochondrial 12S rRNA N4-cytidine)
- lyrm7 (LYR motif containing 7)
- hspd1 (heat shock protein family D (Hsp60) member 1)
- trub2 (TruB pseudouridine (psi) synthase family member 2)
- c1qbp (complement component 1, q subcomponent binding protein)
- lonp1 (lon peptidase 1, mitochondrial)
- acss3 (acyl-CoA synthetase short chain family member 3)
- pdpr (pyruvate dehydrogenase phosphatase regulatory subunit)
- trmt5 (tRNA methyltransferase 5)
- eral1 (Era-like 12S mitochondrial rRNA chaperone 1)

Genes annotated directly: is active in, IBA (21):
- acsm3 (acyl-CoA synthetase medium chain family member 3)
- alkbh7 (alkB homolog 7)
- angel1 (angel homolog 1)
- angel2 (angel homolog 2)
- bola3 (bolA family member 3)
- clpx (caseinolytic mitochondrial matrix peptidase chaperone subunit X)
- etfbkmt (electron transfer flavoprotein subunit beta lysine methyltransferase)
- glrx5 (glutaredoxin 5)
- hspe1 (heat shock protein family E (Hsp10) member 1)
- iba57 (IBA57, iron-sulfur cluster assembly)
- iscu (iron-sulfur cluster assembly enzyme)
- mlycd (malonyl-CoA decarboxylase)
- mterf2 (mitochondrial transcription termination factor 2)
- nrdc (nardilysin convertase)
- pck2 (phosphoenolpyruvate carboxykinase 2 (mitochondrial))
- pde2a (phosphodiesterase 2A)
- ptcd1 (pentatricopeptide repeat domain 1)
- pusl1 (pseudouridine synthase like 1)
- stag1 (STAG1 cohesin complex component)
- tfb1m (transcription factor B1, mitochondrial)
- tfb2m (transcription factor B2, mitochondrial)

Further genes annotated to more specific terms (78):
atad3a, cdr2l, chchd1, dap3, dhx30, dnajc15, dnajc19, elac2, grpel2, hadha, hadhb, mrpl1, mrpl10, mrpl11, mrpl12, mrpl13, mrpl15, mrpl16, mrpl17, mrpl19, mrpl2, mrpl20, mrpl21, mrpl22, mrpl23,
mrpl27, mrpl28, mrpl3, mrpl38, mrpl4, mrpl40, mrpl41, mrpl42, mrpl43, mrpl45, mrpl46, mrpl47, mrpl48, mrpl49, mrpl51, mrpl52, mrpl53, mrpl54, mrpl55, mrpl57, mrps10, mrps11, mrps12, mrps14, mrps15,
mrps17, mrps18a, mrps18b, mrps18c, mrps2, mrps22, mrps26, mrps27, mrps28, mrps2l, mrps30, mrps31, mrps35, mrps5, mrps6, mrps7, mrps9, pam16, polg, polg2, ssbp1, supv3l1, tefm, tfam, timm44,
trmt10c, twnk, uqcrc1
